retinitis pigmentosa 28
Rattus norvegicus, Rat Genome Database disease ontology annotations

A retinitis pigmentosa that has material basis in mutation in the FAM161A gene on chromosome 2p15.

Identifier: DOID:0110365
Synonyms: FAM161A-related condition; FAM161A-RELATED DISORDERS; retinitis pigmentosa type 28; RP28
Parent terms: is a autosomal recessive disease; is a retinitis pigmentosa
Evidence codes: ISO sequence orthology; ISS sequence or structural similarity

Genes annotated directly (1):
- Fam161a (FAM161 centrosomal protein A): ISO from OMIM; ISO from ClinVar PMID:16199547; ISS from MouseDO
